Organism: Homo sapiens
Source: Orphanet rare diseases and associated genes

Associated genes (1):
- NDP (norrin cystine knot growth factor NDP): candidate gene tested, (not yet assessed) PMID:20301506 PMID:10484772

Disease: Coats disease
Coats disease (CD) is an idiopathic disorder characterized by retinal telangiectasia with deposition of intraretinal or subretinal exudates, potentially leading to retinal detachment and unilateral blindness. CD is classically an isolated and unilateral condition affecting otherwise healthy young children.
Identifier: ORPHA:190
Parent terms: is a Congenital malformation of the eye with glaucoma as a major feature; is a Genetic central nervous system and retinal vascular disease; is a Syndromic genetic disorder with strabismus; is a Rare genetic disorder with progressive retinal vasculopathy as a major feature; is a Genetic congenital malformation of the eye with glaucoma as a major feature; is a Rare central nervous system and retinal vascular disease; is a Syndromic disorder with strabismus; is a Rare disorder with progressive retinal vasculopathy as a major feature
